Canine calicivirus (strain 48): curated Gene Ontology annotations
Source: UniProt-GOA
Evidence codes: ISS sequence or structural similarity

ribonucleoside triphosphate phosphatase activity (molecular function, GO:0017111)
- ORF1 (Genome polyprotein): enables, ISS

host cell endoplasmic reticulum membrane (cellular component, GO:0044167)
- ORF1: located in, ISS
